Organism: Gallus gallus
Source: Gene Ontology annotations
Aspect: biological process
Evidence codes: IBA biological aspect of ancestor; IEA electronic annotation; ISS sequence or structural similarity

Genes annotated directly (2):
- SLC6A17 (solute carrier family 6 member 17): involved in, IBA
- SLC38A2 (solute carrier family 38 member 2): involved in, ISS

Genes annotated directly: involved in, IEA (5):
- SLC1A4 (solute carrier family 1 member 4)
- SLC36A4 (solute carrier family 36 member 4)
- SLC6A15 (solute carrier family 6 member 15)
- SLC6A20 (solute carrier family 6 member 20)
- SLC7A5 (solute carrier family 7 member 5)

GO term: proline transport
The directed movement of proline, pyrrolidine-2-carboxylic acid, into, out of or within a cell, or between cells, by means of some agent such as a transporter or pore.
Identifier: GO:0015824
Parent terms: is a neutral amino acid transport; is a L-amino acid transport
Child terms with annotated genes: L-proline transmembrane transport (2)
